Relations of Homo sapiens OVCH1 in curated interaction databases, through Pathway Commons

OVCH1 interacts with H2BC12L (IntAct/BioGRID) [PMID 30021884]; H2BC18 (IntAct/BioGRID) [PMID 30021884]; KRT8 (IntAct/BioGRID) [PMID 30021884]; USP7 (BioGRID) [PMID 36243803].